GO term: negative cofactor 2 complex
Species: Bos taurus
Database: Gene Ontology annotations
Description: A heterodimeric protein complex that can stably associate with TATA-binding protein on promoters, thereby preventing the assembly of transcription factors TFIIA and TFIIB and leading to repression of RNA polymerase II transcription. The two subunits, NC2alpha (Drap1) and NC2beta (Dr1), dimerize through histone fold domains of the H2A/H2B type present in the amino termini.
Identifier: GO:0017054
Parent terms: is a RNA polymerase II transcription repressor complex
Aspect: cellular component
Evidence codes: IBA biological aspect of ancestor; IEA electronic annotation

Genes annotated directly (2):
- DR1 (down-regulator of transcription 1): part of, IEA
- DRAP1 (DR1 associated protein 1): part of, IBA
